# telencephalon (part 7 of 8)

Organism: Mus musculus
Source: Alliance of Genome Resources curated wild-type expression
Aspect: anatomical structure
Further genes annotated only to more specific terms: 4878

Genes expressed here, continued:
- Tle4: (TS23, RNA in situ) PMID:35377797
- Dmtf1: (TS19, RNA in situ) PMID:16602821
- Jmjd6: (TS19, RNA in situ) PMID:16602821
- Ndufa2: (TS22, RNA in situ) PMID:14681479
- Cox7a2l: (TS22, RNA in situ) PMID:14681479
- Efna3: (TS19, RNA in situ) PMID:16602821; (TS22, RNA in situ) PMID:14681479
- Fbxw2: (TS19, RNA in situ) PMID:16602821
- Hcn2: (TS28, RT-PCR) PMID:34429357; (TS23, RT-PCR) PMID:34429357; 2 more
- Hand1 (heart and neural crest derivatives expressed 1): (TS22, RNA in situ) PMID:14681479
- Cops2: (TS22, RNA in situ) PMID:14681479
- Marf1: (TS17, western) PMID:28442784
- Zic2: (TS28, immunohistochemistry) PMID:18755297; (TS17, RNA in situ) PMID:15736266; 8 more
- Gmds: (TS22, RNA in situ) PMID:14681479
- Amer1: (TS19, RNA in situ) PMID:20503382; (TS22, RNA in situ) PMID:20503382; 2 more
- Adcy5: (TS22, RNA in situ) PMID:14681479
- Mapk14: (TS24, western) PMID:12223406
- Sdr42e1: (TS23, RNA in situ) PMID:21267068
- Ackr2: (TS19, RNA in situ) PMID:16602821
- Dtd1: (TS22, RNA in situ) PMID:14681479
- Pabir2: (TS19, RNA in situ) PMID:16602821
- Dedd: (TS19, RNA in situ) PMID:16602821
- Cth: (TS22, RNA in situ) PMID:14681479
- Igf1: (TS22, immunohistochemistry) PMID:40770097; (TS22, RNA in situ) PMID:14681479
- Hyls1: (TS23, RNA in situ) PMID:15843405
- Cdc7: (TS16, RT-PCR) PMID:34746147
- Mrpl49: (TS19, RNA in situ) PMID:16602821
- Arl6ip1 (ADP-ribosylation factor-like 6 interacting protein 1): (TS19, RNA in situ) PMID:16602821
- Glud1: (TS22, RNA in situ) PMID:14681479; (TS19, RNA in situ) PMID:16602821
- Npy5r: (TS19, RNA in situ) PMID:16602821
- Grk3: (TS19, RNA in situ) PMID:16602821
- Dmrta1: (TS17, RT-PCR) PMID:22923088; (TS17, RNA in situ) PMID:15618518; 1 more
- Col2a1: (TS19, RNA in situ) PMID:1879363; (TS24, RNA in situ) PMID:8563024; 1 more
- Pklr: (TS22, RNA in situ) PMID:14681479
- Lmo3: (TS20, RNA in situ) PMID:11165475; (TS23, RNA in situ) PMID:11165475; 1 more
- Pgrmc1: (TS22, RNA in situ) PMID:14681479
- Nme2: (TS22, RNA in situ) PMID:14681479
- Slc3a1 (solute carrier family 3, member 1): (TS22, RNA in situ) PMID:14681479
- Atp6v1f: (TS22, RNA in situ) PMID:14681479
- Mos (Mos proto-oncogene, serine/threonine kinase): (TS28, RNase protection) PMID:8790740
- Nefm: (TS27, immunohistochemistry) PMID:17524391; (TS21, immunohistochemistry) PMID:21435555; 2 more
- Gbp2: (TS22, RNA in situ) PMID:14681479
- Cybrd1: (TS19, RNA in situ) PMID:16602821
- Tlr4: (TS28, RT-PCR) PMID:34992132
- Ccnc: (TS19, RNA in situ) PMID:16602821
- Peg12: (TS27, RT-PCR) PMID:11779183; (TS19, RNA in situ) PMID:10534617
- Myd88: (TS18, RT-PCR) PMID:20456021; (TS18, western) PMID:20456021
- Gsk3a (glycogen synthase kinase 3 alpha): (TS19, RNA in situ) PMID:16602821
- Sucla2: (TS22, RNA in situ) PMID:14681479
- Sla: (TS22, RNA in situ) PMID:14681479
- Gadd45g (growth arrest and DNA-damage-inducible 45 gamma): (TS22, RNA in situ) PMID:14681479
- Map3k2: (TS19, RNA in situ) PMID:16602821; (TS22, RNA in situ) PMID:14681479
- Stk25: (TS22, RNA in situ) PMID:14681479
- Plcl2: (TS22, RNA in situ) PMID:14681479
- Gata3: (TS17, RNA in situ) PMID:10357893; (TS17, RNA in situ) PMID:7956841; 1 more
- Mir19b-2: (TS21, RT-PCR) PMID:21660949; (TS24, RT-PCR) PMID:21718763; 4 more
- Lrig2: (TS17, RNA in situ) PMID:18848646; (TS19, RNA in situ) PMID:16602821; 1 more
- Cux2: (TS17, RNA in situ) PMID:15238450; (TS19, RNA in situ) PMID:15452856; 5 more
- Pign: (TS19, RNA in situ) PMID:16602821
- Acss2 (acyl-CoA synthetase short-chain family member 2): (TS22, RNA in situ) PMID:14681479
- Usp22: (TS23, RNA in situ) PMID:21267068
- Urod: (TS22, RNA in situ) PMID:14681479
- Dnajb5 (DnaJ heat shock protein family (Hsp40) member B5): (TS23, RNA in situ) PMID:21267068
- Bmp7: (TS20, RNA in situ) PMID:10625551; (TS20, RNA in situ) PMID:9584130; 9 more
- Mras: (TS19, RNA in situ) PMID:18977283
- Cmtm5: (TS19, RNA in situ) PMID:16602821
- Ms4a1: (TS19, RNA in situ) PMID:16602821
- Wnt11: (TS19, RNA in situ) PMID:18364260
- Dab2: (TS19, RNA in situ) PMID:16602821
- Gpd2: (TS22, RNA in situ) PMID:14681479
- Grm4: (TS19, RNA in situ) PMID:16602821
- Zfp945: (TS19, RNA in situ) PMID:16602821
- Fjx1: (TS15, RNA in situ) PMID:10072791; (TS19, RNA in situ) PMID:10072791; 3 more
- Ndst4: (TS22, RNA in situ) PMID:14681479
- Gabpa: (TS15, RNA in situ) PMID:15656975; (TS22, RNA in situ) PMID:14681479; 4 more
- Hs3st1: (TS22, RNA in situ) PMID:14681479
- Taf3: (TS22, RNA in situ) PMID:14681479
- Epcam: (TS22, RNA in situ) PMID:14681479; (TS19, RNA in situ) PMID:16602821
- Dclk1: (TS16, immunohistochemistry) PMID:18231966; (TS16, immunohistochemistry) PMID:17313568; 6 more
- Ube4b: (TS22, RNA in situ) PMID:14681479
- Tab2: (TS22, RNA in situ) PMID:14681479
- Prox1: (TS19, RNA in situ) PMID:16602821; (TS20, RNA in situ) PMID:7908825; 4 more
- Tek: (TS27, northern) PMID:1282811; (TS19, RNA in situ) PMID:16602821; 1 more
- Prag1: (TS24, RNA in situ) PMID:25038227
- Epb41l2: (TS19, RNA in situ) PMID:16602821
- Snhg8: (TS22, RNA in situ) PMID:14681479
- Ano10: (TS17, RNA in situ) PMID:19059364
- Atic (5-aminoimidazole-4-carboxamide ribonucleotide formyltransferase/IMP cyclohydrolase): (TS22, RNA in situ) PMID:14681479; (TS19, RNA in situ) PMID:16602821
- Pofut2: (TS22, RNA in situ) PMID:14681479
- Glul: (TS22, RNA in situ) PMID:14681479
- Gbx1: (TS21, RNA in situ) PMID:27847324; (TS17, RNA in situ) PMID:12799077; 1 more
- Fga: (TS27, immunohistochemistry) PMID:9788960
- Prdx2: (TS21, RNA in situ) PMID:14651920; (TS27, RNA in situ) PMID:14651920; 2 more
- Kars1 (lysyl-tRNA synthetase 1): (TS22, RNA in situ) PMID:14681479
- Tgtp2: (TS22, RNA in situ) PMID:14681479
- Smc2: (TS22, RNA in situ) PMID:14681479
- Atp1a2 (ATPase, Na+/K+ transporting, alpha 2 polypeptide): (TS19, RNA in situ) PMID:16602821; (TS22, RNA in situ) PMID:14681479
- Ebf1: (TS26, RT-PCR) PMID:27798109; (TS20, RNA in situ) PMID:22421355; 10 more
- Aen: (TS19, immunohistochemistry) PMID:33462115
- Postn: (TS20, immunohistochemistry) PMID:18040074
- Foxp4: (TS19, RNA in situ) PMID:16602821; (TS19, RNA in situ) PMID:20059953
- Gstt1: (TS22, RNA in situ) PMID:14681479
- Map3k5: (TS19, RNA in situ) PMID:16602821; (TS22, RNA in situ) PMID:14681479
- Azin2: (TS22, RNA in situ) PMID:14681479
- Hnrnpdl: (TS21, RNA in situ) PMID:14651920; (TS27, RNA in situ) PMID:14651920; 2 more
- Pcp4: (TS19, RNA in situ) PMID:16602821; (TS22, RNA in situ) PMID:14681479; 1 more
- Farp1: (TS19, RNA in situ) PMID:16602821
- Hes3 (hes family bHLH transcription factor 3): (TS22, RNA in situ) PMID:14681479
- Foxa2: (TS26, RNA in situ) PMID:28973288; (TS19, RNA in situ) PMID:16602821
- Agpat3: (TS22, RNA in situ) PMID:14681479
- Smarca1: (TS19, RNA in situ) PMID:16602821
- Trps1 (transcriptional repressor GATA binding 1): (TS22, RNA in situ) PMID:14516672
- Mir22: (TS28, RT-PCR) PMID:21718763; (TS27, RT-PCR) PMID:21718763; 1 more
- Gm16701 (predicted gene, 16701): (TS19, RNA in situ) PMID:33760820
- Idh2: (TS22, RNA in situ) PMID:14681479
- Arpc1b: (TS19, RNA in situ) PMID:16602821
- Gck: (TS22, RNA in situ) PMID:14681479
- Pold1: (TS22, RNA in situ) PMID:14681479
- Slc39a3: (TS22, RNA in situ) PMID:14681479
- Lcat: (TS22, RNA in situ) PMID:14681479
- Farsb: (TS22, RNA in situ) PMID:14681479
- Cyp27a1: (TS19, RNA in situ) PMID:16602821
- Nkx6-2: (TS20, immunohistochemistry) PMID:14627641; (TS22, immunohistochemistry) PMID:14627641; 5 more
- Dennd2b: (TS15, RNA in situ) PMID:19843505; (TS19, RNA in situ) PMID:19843505
- Ncam1: (TS19, immunohistochemistry) PMID:23353076; (TS19, immunohistochemistry) PMID:8651505; 3 more
- Tbp: (TS22, RT-PCR) PMID:20805681; (TS24, RT-PCR) PMID:20805681; 4 more
- Acly: (TS22, RNA in situ) PMID:14681479
- Syncrip: (TS22, RNA in situ) PMID:14681479
- Ercc1: (TS21, RNA in situ) PMID:14651920; (TS27, RNA in situ) PMID:14651920; 1 more
- Ndufab1: (TS22, RNA in situ) PMID:14681479
- Ptch1 (patched 1): (TS20, RT-PCR) PMID:19036983; (TS20, RT-PCR) PMID:27798109; 6 more
- Vbp1 (von Hippel-Lindau binding protein 1): (TS23, RNA in situ) PMID:9931330
- Tmem132c: (TS17, RNA in situ) PMID:35690356
- Aldh7a1: (TS19, RNA in situ) PMID:16602821; (TS22, RNA in situ) PMID:14681479
- Nlgn1: (TS21, RNA in situ) PMID:15328020
- Ccrl2: (TS19, RNA in situ) PMID:16602821
- Hacl1: (TS19, RNA in situ) PMID:16602821
- Slc1a5 (solute carrier family 1 (neutral amino acid transporter), member 5): (TS22, RNA in situ) PMID:14681479
- Sp9: (TS17, RNA in situ) PMID:17509151; (TS19, RNA in situ) PMID:17509151
- Sfrp1: (TS18, RNA in situ) PMID:11335128; (TS25, RNA in situ) PMID:11335128; 8 more
- Gmnn (geminin): (TS20, immunohistochemistry) PMID:21543332
- Notch3: (TS19, RNA in situ) PMID:16602821; (TS22, RNA in situ) PMID:14681479; 1 more
- Tfap2e: (TS19, knock-in reporter) PMID:19580868; (TS20, immunohistochemistry) PMID:15305293; 7 more
- Knl1: (TS19, RT-PCR) PMID:35905187
- Ptma: (TS22, RNA in situ) PMID:8866647; (TS20, RNA in situ) PMID:8866647; 3 more
- Bmp6: (TS15, RNA in situ) PMID:9187146; (TS20, RNA in situ) PMID:15147765; 8 more
- Chst3: (TS28, knock-in reporter)
- Hgf: (TS22, RNA in situ) PMID:14681479; (TS19, RNA in situ) PMID:16602821
- Mrpl21: (TS21, RNA in situ) PMID:14651920; (TS25, RNA in situ) PMID:14651920; 1 more
- Fgf9: (TS28, RT-PCR) PMID:8883961; (TS17, RNA in situ) PMID:10474167; 1 more
- Drd4: (TS19, RNA in situ) PMID:16602821
- Insc: (TS17, RNA in situ) PMID:16301171; (TS19, RNA in situ) PMID:16301171
- Ptch2: (TS28, knock-in reporter); (TS19, RNA in situ) PMID:16602821
- Hsd3b1: (TS22, RNA in situ) PMID:14681479
- Gart: (TS22, RNA in situ) PMID:14681479
- Wars2: (TS22, RNA in situ) PMID:14681479
- Tmem176b: (TS28, northern) PMID:16814752; (TS25, RNA in situ) PMID:14651920; 3 more
- Babam2: (TS19, RNA in situ) PMID:16602821
- Kif5b: (TS22, RNA in situ) PMID:14681479
- Oprk1 (opioid receptor, kappa 1): (TS20, RNA in situ) PMID:9502813
- Pde3a: (TS22, RNA in situ) PMID:14681479
- Abca2: (TS23, RT-PCR) PMID:22860215
- Rr563: (TS21, RNA in situ) PMID:11874916
- Hpgds: (TS22, RNA in situ) PMID:14681479
- Adcy8: (TS23, RNA in situ) PMID:15844169; (TS22, RNA in situ) PMID:14681479
- Tgif1: (TS15, RNA in situ) PMID:16284942; (TS15, RNA in situ) PMID:29391420; 5 more
- Echdc2: (TS22, RNA in situ) PMID:14681479
- Dach1: (TS17, RNA in situ) PMID:10502109; (TS15, RNA in situ) PMID:11804780; 7 more
- Entpd4: (TS22, RNA in situ) PMID:14681479; (TS19, RNA in situ) PMID:16602821
- Naa25: (TS19, immunohistochemistry) PMID:22101279
- Arf3: (TS22, RNA in situ) PMID:14681479
- Ahi1 (Abelson helper integration site 1): (TS17, immunohistochemistry) PMID:18785627
- Trpv3: (TS19, RNA in situ) PMID:16602821
- Epyc: (TS19, RNA in situ) PMID:16602821
- Nfib: (TS21, immunohistochemistry) PMID:18335562; (TS22, RNA in situ) PMID:14681479; 8 more
- Itgb1: (TS19, RNA in situ) PMID:16602821
- Sp5: (TS19, RNA in situ) PMID:17509151; (TS15, RNA in situ) PMID:17509151; 3 more
- Npas3: (TS17, RNA in situ) PMID:10534623
- F2rl3: (TS19, RNA in situ) PMID:16602821
- Khdrbs1: (TS19, RNA in situ) PMID:20059953; (TS15, RNA in situ) PMID:20059953; 1 more
- Samd4: (TS19, western) PMID:26609159; (TS18, RT-PCR) PMID:26609159
- Pik3c2b: (TS22, RNA in situ) PMID:14681479
- Chn1: (TS19, RNA in situ) PMID:16602821
- Mirlet7f-2: (TS19, RT-PCR) PMID:31653921
- Zic4 (zinc finger protein of the cerebellum 4): (TS19, RNA in situ) PMID:16602821; (TS20, RNA in situ) PMID:31351040; 4 more
- E2f4: (TS22, RNA in situ) PMID:14681479; (TS19, RNA in situ) PMID:16602821; 2 more
- Nfix: (TS22, RNA in situ) PMID:14681479; (TS19, RNA in situ) PMID:20059953; 1 more
- Elf2: (TS22, RNA in situ) PMID:14681479; (TS19, RNA in situ) PMID:16602821
- Ddah2: (TS22, RNA in situ) PMID:14681479
- Lamp5: (TS20, RNA in situ) PMID:34170322
- Lpar3: (TS20, RT-PCR) PMID:20505096; (TS19, RNA in situ) PMID:16602821
- Akap10: (TS19, RNA in situ) PMID:16602821
- Hes6: (TS17, RNA in situ) PMID:11044617; (TS17, RNA in situ) PMID:20059953; 4 more
- Ahcyl1: (TS22, RNA in situ) PMID:14681479
- Adgrl2: (TS15, RNA in situ) PMID:30340542
- Pla2g4c: (TS19, RNA in situ) PMID:16602821
- Lgr6: (TS28, RNA in situ) PMID:37651925; (TS17, RNA in situ) PMID:37651925; 3 more
- Adcy9: (TS22, RNA in situ) PMID:14681479
- Dok5: (TS19, RNA in situ) PMID:16602821
- Htr3a: (TS19, RNA in situ) PMID:16602821
- Dchs1: (TS28, RT-PCR) PMID:16059920
- Ptgis: (TS22, RNA in situ) PMID:14681479
- Gsto2: (TS22, RNA in situ) PMID:14681479
- Ackr4: (TS19, RNA in situ) PMID:16602821; (TS28, RT-PCR); 1 more
- Stk40: (TS20, RNA in situ) PMID:15893606; (TS23, RNA in situ) PMID:15893606
- G3bp1: (TS22, RNA in situ) PMID:14681479
- Per1 (period circadian clock 1): (TS19, RNA in situ) PMID:16602821
- Ndufa12: (TS22, RNA in situ) PMID:14681479
- Idh3a: (TS22, RNA in situ) PMID:14681479
- Ugdh: (TS22, RNA in situ) PMID:14681479
- Kif11: (TS22, RNA in situ) PMID:14681479
- Fkbp2: (TS19, RNA in situ) PMID:16602821
- Jpt1: (TS22, RNA in situ) PMID:24165879
- Foxo4: (TS19, RNA in situ) PMID:16602821
- Prkaca: (TS22, RNA in situ) PMID:14681479
- Amelx: (TS20, immunohistochemistry) PMID:19097165; (TS24, immunohistochemistry) PMID:19097165; 1 more
- Zfp462: (TS19, RNA in situ) PMID:17353115; (TS19, RNA in situ) PMID:17207666; 5 more
- Hnrnph3: (TS19, RNA in situ) PMID:16602821
- Crim1: (TS19, RNA in situ) PMID:16602821
- Zfand5 (zinc finger, AN1-type domain 5): (TS22, RNA in situ) PMID:14681479
- Vars1: (TS22, RNA in situ) PMID:14681479
- Helt: (TS19, RNA in situ) PMID:15071116; (TS17, RNA in situ) PMID:15071116; 2 more
- Wnk1: (TS19, RNA in situ) PMID:16602821; (TS22, RNA in situ) PMID:14681479
- Bmpr1a: (TS17, RNA in situ) PMID:19393343; (TS19, RNA in situ) PMID:38056728; 2 more
- C130023C23Rik: (TS19, RNA in situ) PMID:16602821
- Cdh3: (TS19, RNA in situ) PMID:16602821; (TS22, RNA in situ) PMID:14681479
- Akr1a1: (TS22, RNA in situ) PMID:14681479
- Tac1: (TS22, RNA in situ) PMID:14681479
- Zfp503: (TS19, immunohistochemistry) PMID:23684982; (TS20, RNA in situ) PMID:34170322; 2 more
- Crxos: (TS19, RNA in situ) PMID:16602821
- Acadl: (TS22, RNA in situ) PMID:14681479
- Mir130a: (TS24, RT-PCR) PMID:21718763; (TS27, RT-PCR) PMID:21718763; 1 more
- Tacr3: (TS22, RNA in situ) PMID:14681479
- Sdhd (succinate dehydrogenase complex, subunit D, integral membrane protein): (TS22, RNA in situ) PMID:14681479
- Cacng3: (TS28, knock-in reporter); (TS19, RNA in situ) PMID:16602821
- Tcf7: (TS22, RNA in situ) PMID:14681479
- Pcsk1: (TS22, RNA in situ) PMID:14681479
- Lamb3: (TS19, RNA in situ) PMID:16602821
- Kcnip1 (Kv channel-interacting protein 1): (TS28, RNA in situ) PMID:16112838
- Fzd8 (frizzled class receptor 8): (TS22, RNA in situ) PMID:14681479; (TS16, RNA in situ) PMID:11335128; 9 more
- Apod: (TS19, RNA in situ) PMID:16602821
- Gmppb: (TS22, RNA in situ) PMID:14681479
- Kdr: (TS22, RNA in situ) PMID:9510027; (TS20, RNA in situ) PMID:8423988
- Hrk: (TS26, RNA in situ) PMID:9555074
- Atg7: (TS19, RNA in situ) PMID:16602821
- Hnrnpd: (TS19, RNA in situ) PMID:16602821
- Plagl1: (TS19, RNA in situ) PMID:16602821; (TS20, RNA in situ) PMID:30896835; 13 more
- Sh3gl2: (TS17, RNA in situ) PMID:10816441
- Dgkg: (TS22, RNA in situ) PMID:14681479
- Bdnf: (TS22, RNA in situ) PMID:14681479; (TS19, RNA in situ) PMID:16602821
- Pttg1: (TS19, RNA in situ) PMID:20059953; (TS19, RNA in situ) PMID:16602821; 1 more
- Scrt1: (TS19, RNA in situ) PMID:16602821; (TS19, RNA in situ) PMID:20059953; 3 more
- Ywhab: (TS18, western) PMID:23791194
- Col6a1: (TS22, RNA in situ) PMID:14681479
- Chrdl1: (TS17, RNA in situ) PMID:11401399
- Armh4: (TS20, RNA in situ) PMID:31655130
- Sst: (TS19, RNase protection) PMID:2011497; (TS22, RT-PCR) PMID:30377227; 5 more
- Pecam1: (TS18, immunohistochemistry) PMID:25733312; (TS19, immunohistochemistry) PMID:32895288; 3 more
- Rcor2: (TS20, RNA in situ) PMID:11578870; (TS19, RNA in situ) PMID:16602821; 3 more
- Snrk: (TS19, RNA in situ) PMID:16602821
- Mad2l2: (TS28, western) PMID:23463509; (TS25, RT-PCR) PMID:23463509
- Cpd: (TS22, RNA in situ) PMID:14681479
- Abcd2: (TS22, RNA in situ) PMID:14681479
- Terf2: (TS16, RT-PCR) PMID:28437249
- Htr7: (TS28, knock-in reporter)
- Jmjd7: (TS22, RNA in situ) PMID:14681479
- Cab39l: (TS19, RNA in situ) PMID:16602821
- Eps8l3 (EPS8-like 3): (TS22, RNA in situ) PMID:14681479
- Tenm4: (TS20, RNA in situ) PMID:12915301; (TS21, RT-PCR) PMID:39195260
- Htr1f: (TS28, RT-PCR); (TS19, RNA in situ) PMID:16602821
- Nf2: (TS28, western) PMID:15797715; (TS22, RNA in situ) PMID:14681479; 1 more
- Foxc1 (forkhead box C1): (TS18, RNA in situ) PMID:25733312; (TS19, RNA in situ) PMID:20059953
- Mir135a-1: (TS28, RT-PCR) PMID:21718763; (TS24, RT-PCR) PMID:21718763; 1 more
- Sod3: (TS21, RNA in situ) PMID:21156216; (TS20, RNA in situ) PMID:21156216; 2 more
- Hcfc2: (TS19, RNA in situ) PMID:16602821
- Mmp16: (TS28, knock-in reporter)
- Panx1: (TS15, RNA in situ) PMID:26453396; (TS17, RNA in situ) PMID:26453396; 1 more
- Tjp1: (TS23, immunohistochemistry) PMID:23863479; (TS23, immunohistochemistry) PMID:22056358
- Ppp4r1: (TS19, RNA in situ) PMID:16602821
- Cux1: (TS28, immunohistochemistry) PMID:15452856; (TS22, RNA in situ) PMID:14681479; 5 more
- Synj1: (TS22, RNA in situ) PMID:14681479
- Spast: (TS22, RNA in situ) PMID:14681479
- Bcl2l2: (TS18, RNase protection) PMID:10618441; (TS23, RNase protection) PMID:10618441; 4 more
- Nutf2 (nuclear transport factor 2): (TS23, RNA in situ) PMID:21267068
- Slco4c1: (TS22, RNA in situ) PMID:14681479
- Noct: (TS19, RNA in situ) PMID:16602821
- St3gal3: (TS22, RNA in situ) PMID:14681479
- Mef2d: (TS28, northern) PMID:8614558
- Plod2: (TS22, RNA in situ) PMID:14681479
- Omg: (TS22, immunohistochemistry) PMID:19892785; (TS28, immunohistochemistry) PMID:19892785
- Trmt112: (TS19, RNA in situ) PMID:22685353; (TS17, RNA in situ) PMID:22685353
- Fzd1 (frizzled class receptor 1): (TS19, RNA in situ) PMID:18364260; (TS28, knock-in reporter); 6 more
- Rbm11: (TS22, RNA in situ) PMID:14681479
- Atp6ap1: (TS22, RNA in situ) PMID:14681479
- H3c2: (TS28, RT-PCR) PMID:26159997
- Boc: (TS20, RNA in situ) PMID:11891987; (TS21, RNA in situ) PMID:11891987; 4 more
- Dmbt1: (TS19, RNA in situ) PMID:16602821
- Itpk1: (TS22, RNA in situ) PMID:14681479
- Hsph1: (TS19, immunohistochemistry) PMID:9431456
- Cadps2: (TS24, immunohistochemistry) PMID:16506193
- Cables1: (TS19, RNA in situ) PMID:16602821
- Rtn1: (TS22, RNA in situ) PMID:12036513; (TS20, RNA in situ) PMID:12036513; 2 more
- Zfp704 (zinc finger protein 704): (TS19, RNA in situ) PMID:16602821
- Phpt1: (TS22, RNA in situ) PMID:14681479
- Mbd4: (TS19, RNA in situ) PMID:16602821
- Txnip: (TS22, RNA in situ) PMID:14681479
- Adora2b: (TS19, RNA in situ) PMID:16602821
- Amigo2: (TS28, RT-PCR) PMID:12629050; (TS17, RNA in situ) PMID:18848646
- Pax7: (TS22, RNA in situ) PMID:14681479; (TS19, RNA in situ) PMID:1982921
- Smad3: (TS20, RNA in situ) PMID:11231077
- Pvalb: (TS19, RNA in situ) PMID:16602821
- Fgfr1: (TS23, RNA in situ) PMID:16309667; (TS19, RNA in situ) PMID:38056728; 8 more
- Prom1: (TS17, immunohistochemistry) PMID:17283184; (TS28, knock-in reporter) PMID:19718438; 2 more
- Oasl2: (TS19, RNA in situ) PMID:16602821
- C1galt1 (core 1 synthase, glycoprotein-N-acetylgalactosamine 3-beta-galactosyltransferase, 1): (TS22, RNA in situ) PMID:14681479
- Antxr1: (TS27, RT-PCR) PMID:32244499; (TS28, RT-PCR) PMID:32244499
- Rbm8a: (TS16, western) PMID:26094033; (TS17, immunohistochemistry) PMID:27618312; 2 more
- Ccl25: (TS19, RNA in situ) PMID:16602821
- Tmem59l: (TS23, RNA in situ) PMID:21267068
- Uqcr10: (TS22, RNA in situ) PMID:14681479
- Tub: (TS21, RNA in situ) PMID:9700199; (TS24, RNA in situ) PMID:9700199
- Hexb: (TS22, RNA in situ) PMID:14681479
- Pla2g4b (phospholipase A2, group IVB (cytosolic)): (TS22, RNA in situ) PMID:14681479
- Arhgap44: (TS19, RNA in situ) PMID:16602821
- Asrgl1: (TS22, RNA in situ) PMID:14681479
- Naa20: (TS19, immunohistochemistry) PMID:22101279
- Adam11: (TS28, RNA in situ) PMID:12088751; (TS24, RNA in situ) PMID:12088751; 1 more
- Kcna3: (TS22, RT-PCR) PMID:27798109; (TS20, RT-PCR) PMID:27798109; 1 more
- Cnbp: (TS22, RNA in situ)
- Uncx: (TS19, RNA in situ) PMID:16602821; (TS22, RNA in situ) PMID:14681479
- Brwd1: (TS22, RNA in situ) PMID:14681479
- Ifit2: (TS22, RNA in situ) PMID:14681479
- Capn5: (TS28, knock-in reporter); (TS28, RT-PCR)
- Slc17a6: (TS17, RNA in situ) PMID:17651422; (TS19, immunohistochemistry) PMID:17651422; 5 more
- Fgf17: (TS19, immunohistochemistry) PMID:20843859; (TS19, RNA in situ) PMID:10381577; 10 more
- Lats2 (large tumor suppressor 2): (TS28, knock-in reporter)
- Nkx1-2: (TS18, RNA in situ) PMID:7669696
- Dkk3: (TS21, RNA in situ) PMID:24952961; (TS22, RNA in situ) PMID:14681479
- Mrps22 (mitochondrial ribosomal protein S22): (TS19, RNA in situ) PMID:16602821
- Zfp219: (TS19, RNA in situ) PMID:20059953; (TS17, RNA in situ) PMID:20059953; 1 more
- Atp5mg: (TS22, RNA in situ) PMID:14681479
- Esrra (estrogen related receptor, alpha): (TS25, RNA in situ) PMID:9256346; (TS21, RNA in situ) PMID:9256346; 2 more
- Spire1: (TS28, northern) PMID:20723621; (TS22, RNA in situ) PMID:15053972
- Ctnna1: (TS22, RNA in situ) PMID:14681479; (TS23, immunohistochemistry) PMID:8174789
- Ptprn2: (TS17, RNA in situ) PMID:8681804
- Tdp2: (TS20, RNA in situ) PMID:21194568; (TS18, RNA in situ) PMID:21194568
- Vhl: (TS24, RNA in situ) PMID:8521303
- Mir26a-1: (TS27, RT-PCR) PMID:21718763; (TS28, RT-PCR) PMID:21718763; 1 more
- Ndufb3 (NADH:ubiquinone oxidoreductase subunit B3): (TS22, RNA in situ) PMID:14681479
- Tcf4: (TS20, RNA in situ) PMID:39664574; (TS22, RNA in situ) PMID:14681479
- Cadm3: (TS28, RNA in situ) PMID:15893517
- Cdh10: (TS22, RNA in situ) PMID:14681479
- Elk4: (TS19, RNA in situ) PMID:16602821
- Uqcrq: (TS22, RNA in situ) PMID:14681479
- Kifc2: (TS22, RNA in situ) PMID:14681479
- Tlr2: (TS19, RNA in situ) PMID:16602821; (TS18, RT-PCR) PMID:20456021; 2 more
- Rogdi: (TS19, RNA in situ) PMID:16602821
- Rpp25: (TS22, RNA in situ) PMID:14681479
- Otx1: (TS22, RNA in situ) PMID:14681479; (TS19, RNA in situ) PMID:16602821; 15 more
- Tfap2c: (TS22, RNA in situ) PMID:24165879; (TS17, RNA in situ) PMID:14572467; 4 more
- Gas1: (TS17, RNA in situ) PMID:11456441; (TS17, RNA in situ) PMID:11231094; 7 more
- Dach2: (TS20, RNA in situ) PMID:11287190; (TS19, RNA in situ) PMID:11287190; 1 more
- Tpi1: (TS22, RNA in situ) PMID:14681479; (TS22, RNA in situ) PMID:17626619
- Chchd3: (TS19, RNA in situ) PMID:16602821
- Ccl17: (TS19, RNA in situ) PMID:16602821
- Abcc5: (TS22, RNA in situ) PMID:14681479
- Pcna: (TS16, RT-PCR) PMID:28437249; (TS22, immunohistochemistry) PMID:24038449; 15 more
- Ess2: (TS19, RNA in situ) PMID:16602821
- Copg1: (TS22, RNA in situ) PMID:14681479
- Tm7sf3: (TS22, RNA in situ) PMID:14681479
- Jam2: (TS22, RNA in situ) PMID:14681479
- Nos2: (TS19, western) PMID:12798291
- Sphk2 (sphingosine kinase 2): (TS22, RNA in situ) PMID:14681479
- Oprl1: (TS28, RT-PCR)
- Aurkaip1: (TS22, RNA in situ) PMID:14681479
- Ankfy1 (ankyrin repeat and FYVE domain containing 1): (TS17, RNA in situ) PMID:15618518; (TS16, RNA in situ) PMID:15618518
- Smarca5: (TS22, RNA in situ) PMID:14681479
- Mir138-1: (TS27, RT-PCR) PMID:21718763; (TS24, RT-PCR) PMID:21718763; 1 more
- Krt18: (TS19, RNA in situ) PMID:16602821
- Pde1a (phosphodiesterase 1A, calmodulin-dependent): (TS22, RNA in situ) PMID:14681479
- Tph2: (TS19, RNA in situ) PMID:16602821
- Ndrg1 (N-myc downstream regulated gene 1): (TS28, RT-PCR) PMID:25664690
- Tgfbi: (TS19, RNA in situ) PMID:16602821
- Rhcg (Rh family C glycoprotein): (TS21, RT-PCR) PMID:21368052
- Lhx9 (LIM homeobox protein 9): (TS22, RNA in situ) PMID:14681479; (TS17, RNA in situ) PMID:15618518; 4 more
- Add2: (TS23, RNA in situ) PMID:21267068
- Ccdc141: (TS28, RNA in situ) PMID:20956536
- Krit1: (TS19, RNA in situ) PMID:16602821
- Sap18: (TS15, RNA in situ) PMID:20059953; (TS19, RNA in situ) PMID:20059953
- Fzd5: (TS16, RNA in situ) PMID:11335128; (TS17, RNA in situ) PMID:17582687; 4 more
- Rnpepl1: (TS19, RNA in situ) PMID:16602821
- Tmem131l (transmembrane 131 like): (TS22, RNA in situ) PMID:14681479
- Grin3b: (TS19, RNA in situ) PMID:16602821
- Pdzk1ip1: (TS19, RNA in situ) PMID:16602821
- Sik1: (TS22, RNA in situ) PMID:14681479
- Dld (dihydrolipoamide dehydrogenase): (TS22, RNA in situ) PMID:14681479
- Pou3f2: (TS22, immunohistochemistry) PMID:22892427; (TS22, RNA in situ) PMID:14681479; 2 more
- Fgf12: (TS22, RNA in situ) PMID:14681479
- Tubg2 (tubulin, gamma 2): (TS20, immunohistochemistry) PMID:16798874; (TS18, immunohistochemistry) PMID:20890279
- Pnoc: (TS19, RNA in situ) PMID:16602821
- Mlkl: (TS17, immunohistochemistry) PMID:37576598; (TS17, western) PMID:37576598
- Mir100hg: (TS21, RNA in situ) PMID:15328020
- Maoa: (TS22, RNA in situ) PMID:14681479; (TS19, RNA in situ) PMID:16602821
- Mcf2l: (TS22, RNA in situ) PMID:12799088
- Pfkfb2: (TS22, RNA in situ) PMID:14681479
- Cit: (TS19, RNA in situ) PMID:16602821
- Lss: (TS22, RNA in situ) PMID:14681479
- Aplnr: (TS19, RNA in situ) PMID:16602821
- Bicral: (TS22, RNA in situ) PMID:14681479
- Amd1: (TS22, RNA in situ) PMID:14681479
- Tiam2: (TS20, RNA in situ) PMID:11900975; (TS22, RNA in situ) PMID:24165879
- Phf21b: (TS17, RNA in situ) PMID:15618518; (TS18, RNA in situ) PMID:15618518
- C130073F10Rik: (TS23, RNA in situ) PMID:21267068
- Tiparp (TCDD-inducible poly(ADP-ribose) polymerase): (TS24, RT-PCR) PMID:15142957
- Gfpt1: (TS22, RNA in situ) PMID:14681479
- Btg3: (TS22, RNA in situ) PMID:14681479
- Cs: (TS22, RNA in situ) PMID:14681479
- Slc14a2 (solute carrier family 14 (urea transporter), member 2): (TS22, RNA in situ) PMID:14681479
- Podxl: (TS22, RNA in situ) PMID:14681479
- Eif4ebp1: (TS19, RNA in situ) PMID:16602821
- Ercc4: (TS19, RNA in situ) PMID:16602821
- Lrfn1: (TS17, RNA in situ) PMID:18848646; (TS19, RNA in situ) PMID:16828986; 1 more
- Pax2: (TS17, immunohistochemistry) PMID:18700968; (TS17, RNA in situ) PMID:22102609; 7 more
- Lgals3: (TS23, immunohistochemistry) PMID:17888402
- Cemip: (TS19, RNA in situ) PMID:16602821
- Vax1: (TS21, RNA in situ) PMID:9636075; (TS20, RNA in situ) PMID:15280216; 2 more
- Scg2: (TS22, RNA in situ) PMID:14681479; (TS19, RNA in situ) PMID:16602821; 1 more
- Kirrel2: (TS23, RNA in situ) PMID:21267068
- Kif1b: (TS19, RNA in situ) PMID:16602821
- Atoh8: (TS17, RNA in situ) PMID:25578518; (TS20, RNA in situ) PMID:25578518; 1 more
- Mthfs: (TS22, RNA in situ) PMID:14681479
- Amd2: (TS22, RNA in situ) PMID:14681479
- Eif3c: (TS19, RNA in situ) PMID:16602821
- Slc22a6: (TS28, knock-in reporter); (TS28, RT-PCR)
- Lypd6: (TS19, RNA in situ) PMID:16602821; (TS20, RNA in situ) PMID:34170322
- Hadha: (TS22, RNA in situ) PMID:14681479
- Aldoc (aldolase C, fructose-bisphosphate): (TS22, RNA in situ) PMID:14681479
- Mansc1: (TS22, RNA in situ) PMID:14681479
- Ttc8: (TS22, immunohistochemistry) PMID:14520415
- Bcl2: (TS25, RNase protection) PMID:10618441; (TS21, RNase protection) PMID:10618441; 3 more
- Slc13a1: (TS22, RNA in situ) PMID:14681479
- Galk2: (TS22, RNA in situ) PMID:14681479
- Lpcat4: (TS22, RNA in situ) PMID:14681479
- Hnf4a: (TS22, RNA in situ) PMID:14681479
- Aff3: (TS19, RNA in situ) PMID:16602821; (TS22, RNA in situ) PMID:14681479
- Ppp1cc: (TS19, RNA in situ) PMID:16602821
- Adgrb2 (adhesion G protein-coupled receptor B2): (TS28, knock-in reporter)
- Dcx: (TS21, RNA in situ) PMID:15328020; (TS19, immunohistochemistry) PMID:10399932; 17 more
- Atp6v1d (ATPase, H+ transporting, lysosomal V1 subunit D): (TS22, RNA in situ) PMID:14681479
- Fgf18: (TS22, RNA in situ) PMID:14681479; (TS17, RNA in situ) PMID:9651520
- Mcm3: (TS19, RNA in situ) PMID:20059953; (TS15, RNA in situ) PMID:20059953
- Clybl: (TS22, RNA in situ) PMID:14681479
- Smad5: (TS22, RNA in situ) PMID:14681479
- Edn1: (TS28, RT-PCR) PMID:10194519
- Epha2: (TS15, RNA in situ) PMID:11403717; (TS19, RNA in situ) PMID:7609620; 1 more
- Dlk1: (TS22, RNA in situ) PMID:14681479
- Rrm2: (TS22, RNA in situ) PMID:14681479
- Prnp: (TS19, RNA in situ) PMID:16602821; (TS26, immunohistochemistry) PMID:20394048
- Mtcl3: (TS22, RNA in situ) PMID:14681479
- Pld2: (TS22, RNA in situ) PMID:14681479
- Bok: (TS19, RNA in situ) PMID:16602821
- Spred2: (TS19, knock-in reporter) PMID:20882678; (TS21, knock-in reporter) PMID:20882678; 1 more
- Vcam1: (TS19, RNA in situ) PMID:16602821
- Dlx1: (TS22, RNA in situ) PMID:14681479; (TS24, immunohistochemistry) PMID:17259176; 31 more
- Cdk2: (TS22, RNA in situ) PMID:14681479; (TS16, RT-PCR) PMID:34746147; 1 more
- Kcnip3: (TS28, RNA in situ) PMID:16112838
- Mkrn1: (TS22, RNA in situ) PMID:10843807
- Tlx2: (TS22, RNA in situ) PMID:14681479
- Csnk1g1: (TS19, RNA in situ) PMID:16602821
- Arhgef10: (TS15, RNA in situ) PMID:14508709
- Cdk11b: (TS22, RNA in situ) PMID:14681479
- Neo1: (TS22, RNA in situ) PMID:14681479; (TS21, RNA in situ) PMID:9441666; 1 more
- Cpxm1: (TS22, RNA in situ) PMID:14681479
- Med26: (TS19, RNA in situ) PMID:16602821
- Drd2: (TS19, RNA in situ) PMID:16602821; (TS17, RNA in situ) PMID:8601467; 1 more
- Rspo3 (R-spondin 3): (TS21, RNA in situ) PMID:24952961; (TS20, knock-in reporter) PMID:16963017; 9 more
- Mllt11: (TS19, immunohistochemistry) PMID:24839873; (TS19, RNA in situ) PMID:24839873

Identifier: EMAPA:16910
Parent terms: part of future forebrain; part of forebrain
Child terms with annotated genes: telencephalic vesicle (11); telencephalon floor plate (5); telencephalon lateral wall (3087); telencephalon roof plate (11); telencephalon mantle layer (800); telencephalon marginal layer (162); telencephalon ventricular layer (3087); lateral ventricle (451); cerebral cortex (7302); choroid invagination (434); corpus striatum (3260); telencephalon meninges (180); olfactory lobe (5178); temporal lobe (43); allocortex (4973); ganglionic eminence (1876); basal ganglia (2865); telencephalon septum (1389); hippocampus (4804); basal forebrain (548); hippocampal formation (4970); dentate gyrus primordium (21); prospective hippocampal fissure (3); telencephalon subventricular zone (1279); cerebral hemisphere (7315); cortical hem (101); rostral migratory stream (105); pallium (5258); subpallium (42); cortical antihem (13); telencephalon vascular element (33)
